Organism: Homo sapiens
Source: ChEA3 tissue library, upper GI
Content: genes co-expressed with the factor in samples of this tissue

Co-expressed genes (300):
ANKRD34B, CPN1, FFAR3, HNRNPA1P41, RP11-555K12.2, PDLIM4, DND1P1, VTN, AL365181.1, SNX17, PROX1, DSCAML1, CFC1, RPL35AP3, SGCZ, ZNF282, PSD, KLHL32, RPS15AP6, PHF20, LLNLF-173C4.2, TERF1P4, GHRL, NSUN5P2, CALY,
RP11-611L7.2, CCDC154, RP11-438J1.1, FGF14, FH, TTC1, QPCT, RP11-226L15.1, LSMEM2, FSD1L, PMF1, SRI, MAPK8, PMCHL2, HNRNPA1P23, UBXN4, RP11-15K19.2, OSGIN2, CIB2, CDK5R2, WBP11, MYOZ3, CYP4F62P, NAP1L1, ATP5MG,
IGSF1, NDN, SUB1, PRKCG, RP11-777F6.3, CDC25C, RP11-169K16.8, ZNG1B, CPT2, FOXF1, NAALADL1, POLR3K, KCNH2, POTEJ, LCE2B, OR7E154P, CTA-276O3.4, RSL24D1P8, RTL8C, CCNB2P1, TCF21, CAV3, RBPJ, LRRC34, RPS28,
AC145141.1, BEX3, NPIPB15, ZNF852, STRA13, COX7A1, CNIH1, RP11-196I18.3, CLEC4GP1, RBM25, KBTBD6, CNIH2, EIF5AL1, PLAC9, USP9YP21, TRIM61, L1TD1, SSPN, RPS27A, BTBD17, UBA52, SALL4P5, HEPACAM2, FAM89B, NUDCD2,
SMIM11B, ROBO3, PCDHA1, VSTM4, RPL21P134, IPO5, NDUFB10, RPL12P38, RPL37, FAM229B, NACA4P, PGRMC1, COX16, RPL27A, RP11-641C17.2, NSMCE2, RABEP2, LENG1, LAGE3, NAP1L1P3, RPS12, ATP1B2, PHKG1, RPL28, COQ6,
TMEM98, GSTT2, NKX2-2, CHRNB2, SNRPE, SGCD, RAB13, STXBP5L, RPL23AP8, ALPL, OXSM, SLC25A14, SERF1A, SSR4, CPE, AP2S1, NDUFC1, RPS20, COL13A1, AHI1, RP11-632K20.7, SNRPD1, RPLP2, MRFAP1, VPS37D,
CTC-260E6.9, FOXP2, LIX1L, CD300E, SNX22, RPS13, CWC27, COX6C, C18orf54, POLR2G, ASMT, EID1, ASPDH, LYRM2, CNTN2, WDR83, MAPK7, UQCRQ, ZNF385B, CENPQ, TLE6, NOVA1, ASB9, MARCKS, MIF4GD,
WI2-89927D4.1, NDUFA2, SNRNP27, RPL36, KIRREL3, ZNF233, AL161905.1, RPS15A, ZNF423, MYDGF, AC073551.1, PREPL, ARHGEF40, MTND2P12, MRPL55, TRMT10C, PRCD, ATOX1, SEPTIN7P2, AC063976.7, TRPM1, NDUFA11, SPATS2L, RPS16, HMGN1,
RPL30, EMP3, SPRYD7, RP11-146N23.1, TOX, RPS25, RBMS1, RPS7, PHPT1, ITGAE, INSM1, RPL17P33, RPL32, POLR1H, HNRNPD, GLT8D2, RCN2, SRP14, CRELD1, NREP, RP11-686D22.3, AC109829.1, HOXA3, ERVK3-1, AP1S2,
RPL38, RCOR3, LMO4, ZNF665, PDE6A, RYBP, GRIK5, FAR2P2, RPL9P2, RP3-417G15.1, UQCR11, RPL17-C18orf32, CRYGS, POLR2F, CMAHP, SCO2, RFC1, RPL9P8, AIMP1, GINS3, NIPSNAP1, GTF3C6, MLXIPL, SEM1, TMEM74,
COX7A2, CNEP1R1, GRIA3, IGLVI-68, IGLVI-63, POM121L12, CH507-154B10.3, OR2M7, IGHVIII-25-1, RP11-1360M22.2, RP11-12N13.2, MED15P3, AC004866.1, RP11-566F5.2, RP13-278H16.2, CTD-2282P23.1, CLUHP11, H2ACP1, OR4A42P, RP11-359P14.3, RP4-608O15.4, RP11-468N14.10, TRBVA, OR4K13, GRIN3B,
TRBV12-2, LA16C-2F2.5, RP11-275A14.1, OR4C46, RP11-726G23.2, RP11-812E19.10, RP5-892F13.2, RP11-183E24.1, MTND1P35, IGLV3-31, RP11-490D19.11, AP000567.27, CDRT15P2, OR4A12P, DEFB123, XXYAC-YR12DB5.1, CTB-23I7.3, IGLVV-66, MTND3P7, RP1-276J11.3, RP11-102D18.1, RP11-2P2.1, RP11-368E13.1, RP11-510M2.8, RP11-843B15.1

Transcription factor: BRF2 (BRF2 general transcription factor IIIB subunit)
